# disseminated intravascular coagulation

Organism: Mus musculus
Source: Rat Genome Database disease ontology annotations
Evidence codes: IMP mutant phenotype; ISO sequence orthology

A disorder characterized by procoagulant substances entering the general circulation causing a systemic thrombotic process. The activation of the clotting mechanism may arise from any of a number of disorders. A majority of the patients manifest skin lesions, sometimes leading to PURPURA FULMINANS.

Genes annotated directly (18):
- Tnf (tumor necrosis factor): severity, ISO PMID:16518755
- Il10 (interleukin 10): ISO PMID:16613997
- Oxt (oxytocin): ISO from CTD PMID:15547535
- Tfpi (tissue factor pathway inhibitor): ISO PMID:11074537; ISO PMID:8914465; ISO PMID:9426395 | treatment, ISO PMID:8292719; ISO PMID:8929465
- F2 (coagulation factor II): ISO PMID:1336986; ISO from CTD PMID:1894189; ISO PMID:19682336; 2 more
- Il6 (interleukin 6): ISO PMID:16613997; ISO PMID:16932226 | severity, ISO PMID:16518755 | treatment, ISO PMID:16810104
- Adamts13 (ADAM metallopeptidase with thrombospondin type 1 motif 13): ISO PMID:16189276
- Proc (protein C): IMP PMID:9788960; ISO from CTD PMID:18376272 | treatment, ISO PMID:10936861
- Elane (elastase, neutrophil expressed): ISO PMID:10912863; ISO PMID:20655560
- Fga (fibrinogen alpha chain): ISO PMID:23538169 | treatment, ISO PMID:22800895
- Plat (plasminogen activator, tissue): ISO PMID:23726093 | treatment, ISO PMID:1425827
- F13a1 (coagulation factor XIII, A1 subunit): ISO PMID:16642548
- Serpinc1 (serine (or cysteine) peptidase inhibitor, clade C (antithrombin), member 1): ISO from CTD PMID:6233579 | treatment, ISO PMID:2679067
- Serpine1 (serine (or cysteine) peptidase inhibitor, clade E, member 1): ISO PMID:23737601 | treatment, ISO PMID:15869603
- F7 (coagulation factor VII): ISO from CTD PMID:16159073
- Gp6 (glycoprotein 6 platelet): ISO PMID:24325877
- Thbd (thrombomodulin): ISO PMID:21569368; ISO from CTD PMID:9134660 | treatment, ISO PMID:23952647
- F3 (coagulation factor III, tissue factor): ISO from CTD PMID:20642682; ISO PMID:3802033; ISO PMID:8914465; 1 more | treatment, ISO PMID:34246626

Identifier: DOID:11247
Synonyms: Consumption Coagulopathies; Consumption Coagulopathy; defibrination syndrome; DIC; diffuse or disseminated intravascular coagulation
Parent terms: is a blood coagulation disease; is a hemorrhagic disease; is a thrombophilia
Child terms with annotated genes: DIC in newborn (1); Acute Traumatic Coagulopathy (1)
